Oprl1
Mus musculus, miEAA, miRTarBase mature

microRNAs (5):
mmu-miR-17-5p, mmu-miR-19b-3p, mmu-miR-30e-5p, mmu-miR-425-5p, mmu-miR-34b-5p
